Organism: Bos taurus
Source: Gene Ontology annotations
Aspect: molecular function
Evidence codes: IBA biological aspect of ancestor; IEA electronic annotation

Genes annotated directly (3):
- CAMK2N1: enables, IBA
- CIB1 (calcium and integrin binding 1): enables, IEA
- CAMK2N2: enables, IBA; IEA

GO term: calcium-dependent protein kinase inhibitor activity
Binds to and stops, prevents or reduces the activity of a calcium-dependent protein kinase.
Identifier: GO:0008427
Parent terms: is a calcium-dependent protein kinase regulator activity; is a protein serine/threonine kinase inhibitor activity
